# spindle matrix

Organism: Canis lupus familiaris
Source: Gene Ontology annotations
Aspect: cellular component
Evidence codes: IBA biological aspect of ancestor; IEA electronic annotation

A proteinaceous, nuclear-derived structure that embeds the microtubule spindle apparatus from pole to pole in a microtubule-independent manner during mitosis.

Genes annotated directly (2):
- ZNF207 (zinc finger protein 207): located in, IEA
- LOC100687713 (BUB3-interacting and GLEBS motif-containing protein ZNF207): is active in, IBA | located in, IEA

Identifier: GO:1990047
Parent terms: is a cellular anatomical structure; part of cytoskeleton
